Gene set: FEM1B
Species: Homo sapiens
Database: Harmonizome dataset Pathway Commons Protein-Protein Interactions
Description: fem-1 homolog b (C. elegans). This gene encodes an ankyrin repeat protein that belongs to the death receptor-associated family of proteins and plays a role in mediating apoptosis. The encoded protein is also thought to function in the replication stress-induced checkpoint signaling pathway via interaction with checkpoint kinase 1. [provided by RefSeq, Aug 2013] (NCBI Entrez Gene Database, 10116)
Link: http://www.ncbi.nlm.nih.gov/gene/10116
Set type: interacting protein
Association: protein-protein associations from low-throughput or high-throughput protein-protein interaction data
Measurement: association by data aggregation

Genes (71):
- KLHL22 (kelch like family member 22)
- BTBD1 (BTB domain containing 1)
- FAS (Fas cell surface death receptor)
- FBXO22 (F-box protein 22)
- COPS3 (COP9 signalosome subunit 3)
- CUL1 (cullin 1)
- SKP2 (S-phase kinase associated protein 2)
- COPS2 (COP9 signalosome subunit 2)
- FBXO11 (F-box protein 11)
- CKS1B (CDC28 protein kinase regulatory subunit 1B)
- FBXO17 (F-box protein 17)
- RACK1 (receptor for activated C kinase 1)
- HTT (huntingtin)
- CUL5 (cullin 5)
- COPS5 (COP9 signalosome subunit 5)
- PPM1F (protein phosphatase, Mg2+/Mn2+ dependent 1F)
- CRBN (cereblon)
- KLHL24 (kelch like family member 24)
- LRR1 (leucine rich repeat protein 1)
- BTBD2 (BTB domain containing 2)
- APAF1 (apoptotic peptidase activating factor 1)
- CHEK1 (checkpoint kinase 1)
- COPS8 (COP9 signalosome subunit 8)
- NKX3-1 (NK3 homeobox 1)
- CUL3 (cullin 3)
- TAF1 (TATA-box binding protein associated factor 1)
- CUL2 (cullin 2)
- HNF4A (hepatocyte nuclear factor 4 alpha)
- KLHL15 (kelch like family member 15)
- ELOC (elongin C)
- VHL (von Hippel-Lindau tumor suppressor)
- FBXW9 (F-box and WD repeat domain containing 9)
- FBXO7 (F-box protein 7)
- DDA1 (DET1 and DDB1 associated 1)
- COPS6 (COP9 signalosome subunit 6)
- UBC (ubiquitin C)
- FBXO44 (F-box protein 44)
- COPS7B (COP9 signalosome subunit 7B)
- KIAA0319 (KIAA0319)
- ELOB (elongin B)
- ZYG11B (zyg-11 family member B, cell cycle regulator)
- KLHL42 (kelch like family member 42)
- HIF1AN (hypoxia inducible factor 1 subunit alpha inhibitor)
- UCHL3 (ubiquitin C-terminal hydrolase L3)
- RAD9A (RAD9 checkpoint clamp component A)
- COPS4 (COP9 signalosome subunit 4)
- KCTD3 (potassium channel tetramerization domain containing 3)
- GLI1 (GLI family zinc finger 1)
- TOR1AIP2 (torsin 1A interacting protein 2)
- COPS7A (COP9 signalosome subunit 7A)
- BTBD9 (BTB domain containing 9)
- DCAF1 (DDB1 and CUL4 associated factor 1)
- GPS1 (G protein pathway suppressor 1)
- DDB2 (damage specific DNA binding protein 2)
- KLHL9 (kelch like family member 9)
- DCUN1D1 (defective in cullin neddylation 1 domain containing 1)
- RBX1 (ring-box 1)
- COPS9 (COP9 signalosome subunit 9)
- KLHL20 (kelch like family member 20)
- DTL (denticleless E3 ubiquitin protein ligase adapter)
- DCAF11 (DDB1 and CUL4 associated factor 11)
- SHKBP1 (SH3KBP1 binding protein 1)
- DCAF4 (DDB1 and CUL4 associated factor 4)
- KLHL8 (kelch like family member 8)
- KLHL13 (kelch like family member 13)
- CLPB (ClpB family mitochondrial disaggregase)
- LRRC14 (leucine rich repeat containing 14)
- CUL4A (cullin 4A)
- NEDD8 (NEDD8 ubiquitin like modifier)
- ERCC8 (ERCC excision repair 8, CSA ubiquitin ligase complex subunit)
- CUL4B (cullin 4B)
